microRNA: mmu-miR-467a-5p
Species: Mus musculus
Database: DIANA-TarBase v9

Targets supported by HITS-CLIP (1098):
0610030E20Rik 4833439L19Rik 9530068E07Rik Abcd3 Abhd2 Abraxas2 Acadl Acbd3 Acer2 Actr10 Actr2 Acvr1b Adam17 Adam1a Adamts6 Adar Add1 Adm Adnp Aebp2 Aff4 Aftph Agfg1 Agl Ago1
Ago2 Agpat3 Agpat5 Ahcyl1 Ahnak Ak2 Akap11 Akna Akr1c18 Akt2 Akt3 Alcam Alkbh5 Amigo2 Amz2 Anapc4 Ankhd1 Ankib1 Ankrd10 Ankrd11 Ankrd33b Ankrd44 Ankrd52 Ankrd9 Anks1
Ap1b1 Ap1g1 Ap2b1 Ap4b1 Ap4e1 Ap5m1 Apaf1 Aqp11 Ar Arf4 Arfgef1 Arhgap1 Arhgap30 Arhgdib Arhgef12 Arhgef3 Arid2 Arid4a Arid4b Arid5b Ark2n Arl1 Arl4c Arl5c Arl6ip6
Arpc1a Arpc3 Asap1 Asb3 Ash1l Atad2b Atg2b Atl3 Atm Atp11b Atp13a3 Atp2a2 Atp2b1 Atp2b4 Atp2c1 Atp5pd Atp6v0b Atp7a Atrn Atrx Atxn1 Atxn2l Azin1 B4galt5 Bach1
Bach2 Bag2 Bag4 Bax Baz1b BC005537 Bcl11b Bcl6 Bcl9 Bclaf3 Bcor Bdp1 Bicd2 Birc3 Bkgd Blmh Bltp1 Bltp3b Bnip2 Bpnt2 Braf Brd1 Brd10 Brip1 Brwd1
Brwd3 Btbd7 Btg1 C1galt1 C87436 Cad Calm1 Calu Camk2g Camk2n1 Camsap2 Caprin1 Cars1 Casd1 Casp2 Cblb Cbx5 Cbx6 Ccar1 Ccdc66 Ccne2 Ccng2 Ccnt2 Ccpg1 Cd247
Cd28 Cd40lg Cd5 Cd79a Cd81 Cd84 Cdc123 Cdc14a Cdc25a Cdc27 Cdc37l1 Cdc7 Cdc73 Cdk1 Cdk17 Cdk19 Cdk2 Cdk6 Cdk8 Cdkn1b Cds2 Cdt1 Celf2 Cemip2 Cep170
Cep350 Cep55 Cep57 Cep83 Cert1 Cetn3 Chd1 Chd2 Chd4 Chd7 Chd9 Chst2 Cipc Cisd2 Clic1 Clk4 Clock Clptm1 Clspn Cltc Cnot1 Cnot2 Cnot6 Cnot6l Cnot7
Cog3 Cog6 Commd3 Copa Copb1 Cops3 Coro1b Cox7a2 Cpeb2 Cpeb4 Creb1 Crebrf Crebzf Crk Crls1 Csgalnact2 Csnk1g1 Cstf2 Ctdspl2 Ctsc Cul1 Cul2 Cux1 Cxcr4 Cyld
Cyp51 Cytip Dars1 Dazap2 Dcaf11 Dcp1b Dcun1d3 Ddhd1 Ddx17 Ddx23 Ddx3x Ddx3y Dennd2c Dennd6a Derl1 Dgka Dhx35 Dhx36 Dhx40 Diaph2 Dip2c Dipk2a Dixdc1 Dkc1 Dmtf1
Dnaaf9 Dnajc13 Dnajc3 Dnm1l Dnmt3a Dock10 Dock11 Dock2 Dock8 Dpysl2 Dsn1 Dtl Dus3l Dynll1 Dyrk2 E2f2 Ect2 Edem1 Edem3 Edrf1 Eea1 Eed Eef1akmt4 Eef2 Eeig1
Efr3a Egln3 Egr2 Egr3 Ei24 Eif2ak4 Eif3a Eif3f Eif4a2 Eif4a3 Eif4b Eif4e2 Eif5 Eif5b Elf1 Elf4 Elk3 Elk4 Elmo1 Emc2 Emg1 Enc1 Eno1 Epas1 Epc1
Epc2 Epn1 Eprs1 Eps15 Erbin Ero1a Etf1 Etnk1 Evi2 Exoc4 Exoc6 Exosc3 Exosc5 Eya3 Ezh2 Ezr F3 Fam107b Fam133b Fam168a Fam76b Fam8a1 Fam98a Fancl Fbrsl1
Fbxo21 Fbxo28 Fbxo33 Fbxo45 Fbxw11 Fbxw2 Fbxw8 Fem1b Fem1c Fez2 Fgf2 Fgfr1op2 Fhip2b Fhl3 Filip1l Fkrp Flna Fnbp1 Fndc3a Foxj3 Foxo3 Foxp1 Fryl Fyco1 G3bp1
Gab3 Gabarap Gabpa Galnt12 Garin3 Gas2l3 Gcn1 Gdf11 Gdi2 Gen1 Ggnbp2 Ggta1 Gid4 Gigyf1 Gimap4 Gimap8 Glce Glg1 Gls Glyr1 Gm49380 Gnaq Gng12 Golt1b Gopc
Gosr1 Gpatch8 Gpi1 Gpr146 Gramd1b Grap2 Grsf1 Gse1 Gspt1 Gtf3c2 Guf1 Gyg1 Gzf1 H3f3b Hace1 Hacl1 Hadhb Hcfc1 Hdac2 Hdac4 Hectd1 Helb Hells Herc1 Herc2
Hibch Hif1a Hif1an Hipk3 Hivep2 Hk2 Hmgcr Hmgcs1 Hmgn3 Hnrnpf Hnrnpk Hnrnpm Hnrnpul1 Hook1 Hp1bp3 Hs3st1 Hsd17b10 Huwe1 Hycc2 Iars1 Id2 Ide Ifit1bl1 Ifrd1 Igf2r
Igsf23 Ikzf2 Ikzf3 Il12rb2 Il21r Il2ra Impa2 Inafm2 Ino80d Inpp4a Inpp4b Ints2 Ints6 Ipo11 Ipo5 Iqgap1 Irf1 Irf2bp2 Irf4 Irgm1 Irgm2 Ist1 Itgav Itm2b Itprid2
Itsn2 Jak2 Jakmip1 Jmy Kat6a Kat7 Kbtbd2 Kdelr1 Kdm2a Kdm4b Kdm5a Kdm7a Kdm8 Kif11 Kif5b Klf9 Klhdc2 Klhl15 Klhl20 Klhl22 Klhl24 Klhl28 Kmt2a Kmt2d Kmt2e
Knl1 Kpna1 Kpna3 Kpna6 Kpnb1 Kremen1 Lage3 Lamc1 Lancl3 Laptm4a Laptm5 Larp4b Lats1 Lax1 Lclat1 Lemd3 Limk1 Lin52 Lin54 Llgl1 Lmln Lnpep Lnpk Lnx2 Lonp2
Lpgat1 Lpin1 Lpxn Lratd2 Lrp10 Lrrc40 Ltap1 Ltn1 Ltv1 Lyar Mad2l1 Maml2 Man1a Man2c1 Map2k1 Map2k3 Map3k1 Map3k4 Map3k5 Mapk1ip1l Mapk8ip3 Mapre2 Mast2 Mast4 Mat2a
Matr3 Mau2 Max Mbd1 Mbip Mbnl1 Mboat1 Mbp Mcm3 Mdn1 Med12 Med14 Med6 Mga Mia3 Micu2 Mideas Mier1 Minpp1 Mis12 Mkrn1 Mlec Mllt3 Mllt6 Mmd
Mnt Mob1b Mpp1 Mrpl58 Mrps22 Mrps30 Msh6 Msi2 Msl2 mt-Cytb mt-Nd1 mt-Nd2 Mtbp Mtf1 Mtmr3 Mtmr4 Mtmr6 Mxd1 Mylip Mynn Myo18a Myo19 Myo1g Myo6 Naa15
Naa50 Nabp1 Naif1 Nanos1 Nap1l4 Nbas Nbeal1 Ncapd2 Ncapd3 Ncapg Ncaph Ncbp1 Ncln Ncoa2 Ncoa3 Ncoa5 Ndel1 Ndufs1 Necap1 Nelfa Nfat5 Nfia Nfix Nfkb1 Nfkbia
Nfyb Nfyc Nktr Nlk Notch1 Notch2 Npas2 Npc1 Npepps Nphp3 Nprl2 Nr4a2 Nrdc Nsd1 Nsd2 Nsd3 Nt5dc1 Nucb1 Nucks1 Nudt7 Nufip2 Nup107 Nup62 Nup98 Ociad1
Oga Ogt Orc2 Orc4 Otud1 Otud4 P2ry1 P2ry10b P4hb Pafah1b2 Pag1 Paip1 Pan3 Pank3 Panx1 Papolg Parp10 Patj Patl1 Paxbp1 Paxip1 Pcgf3 Pcgf5 Pdap1 Pdcd1lg2
Pde4d Pdik1l Pdk1 Pdlim5 Pdp2 Pds5a Pex6 Pfkm Pggt1b Pgrmc2 Phc3 Phf12 Phf20 Phip Phlpp2 Pik3ca Pik3r1 Pim1 Pim3 Pink1 Pip4p1 Pip4p2 Pja2 Pkn2 Plagl2
Plek Plekhb2 Plk4 Plod2 Plscr3 Pmpcb Pnisr Pnpla2 Podnl1 Pole Polr2a Polr2b Polr3g Pon2 Pou6f1 Ppil4 Ppm1h Ppme1 Ppp1r16b Ppp1r18 Ppp1r7 Ppp1r8 Ppp2cb Ppp2r5e Ppp3cb
Ppp3cc Ppp4c Ppp4r3a Ppp4r3b Ppp6c Prdx3 Prdx5 Primpol Prkar2a Prkch Prkd2 Prkdc Prmt9 Prorsd1 Prpf38a Prpf40a Prrc2c Psmb1 Psmc6 Psmd2 Ptbp3 Pten Pter Ptgfrn Ptp4a1
Ptpn2 Pttg1ip Pum1 Pum2 Pura Pxdc1 Pygb Qars1 Qki Qrich1 Qser1 R3hdm1 Rab21 Rab33b Rab3ip Rab5c Rabgef1 Rad21 Rad51c Ranbp1 Ranbp2 Ranbp6 Rap2a Rap2c Rapgef6
Rasa2 Rasgef1a Rbbp4 Rbbp5 Rbl1 Rbl2 Rbm39 Rbms1 Rbpj Rc3h2 Rcan3 Reck Rel Relch Rell1 Rev3l Rfc3 Rfx3 Rgs9bp Rhob Rictor Riok1 Rlf Rlim Rmnd5a
Rnf103 Rnf14 Rnf145 Rnf169 Rnf220 Rnf38 Rnft1 Rock2 Rora Rp2 Rpe Rpl4 Rpn2 Rpp40 Rprd2 Rps3 Rps6ka3 Rpsa Rras Rreb1 Rrm1 Rrm2 Rrp1 Rsbn1 Rsbn1l
Rsf1 Rsl1d1 Rtf1 Rtn2 Rtn4 Rufy2 Runx2 S1pr1 Sacs Satb1 Sbno1 Scd2 Sdcbp Sde2 Sdha Sdhd Sec11a Sec24a Sec24b Sec61a1 Sec63 Secisbp2l Sel1l Sell Senp7
Septin11 Serbp1 Serinc3 Serp1 Sesn1 Sesn3 Setd1b Setd5 Sf3b1 Sf3b3 Sfpq Sgk1 Sgpl1 Sh3bgrl Shcbp1 Sidt2 Sirt1 Slain2 Slc16a6 Slc17a6 Slc20a2 Slc23a2 Slc25a11 Slc25a3 Slc25a4
Slc25a51 Slc30a5 Slc36a4 Slc38a1 Slc38a2 Slc39a10 Slc48a1 Slc4a7 Slc5a3 Slc9a6 Smarca2 Smarca5 Smarcal1 Smarcd2 Smc4 Smc5 Smcr8 Smpd1 Snap23 Snd1 Snrnp200 Snx12 Snx5 Socs5 Son
Sowahc Sp1 Sp3 Spata13 Spata2 Spdl1 Spen Spn Sppl3 Spred1 Sptbn1 Sqle Srek1 Srp54c Srp72 Srpk2 Srpra Ssr3 Ssrp1 St13 Stag2 Stard4 Stat1 Stat3 Stat4
Stat5a Stil Stim2 Sting1 Stip1 Stk11 Stk24 Stk4 Strn3 Stt3a Stxbp5 Suco Sun1 Surf4 Svil Syde2 Syncrip Synj1 Syt11 Tab2 Taf4 Tanc1 Taok1 Taok3 Tapbp
Tars1 Tasor Tbca Tbl1xr1 Tent4b Tent5a Tet2 Tet3 Tfap4 Tfdp1 Tfg Tfrc Tgfbr2 Tgoln1 Thra Tigd2 Timeless Tipin Tlk1 Tlk2 Tln1 Tm9sf2 Tm9sf3 Tmem131l Tmem229b
Tmem33 Tmem35b Tmem43 Tmem50b Tmem64 Tmem65 Tmem70 Tmem87b Tnfaip1 Tnks Tnks2 Tnpo1 Tnpo3 Tnrc6a Tnrc6b Tox Tpm1 Tpm4 Tpp2 Tpr Traf3 Trak2 Trappc8 Trib1 Trim33
Trim41 Trip11 Trir Trp53inp1 Trpc4ap Trps1 Trrap Tsc22d3 Tshz1 Tspan5 Tspyl3 Ttc17 Ttc21b Ttc7b Tubb4b Tut4 Twf1 Txlna Txndc5 U2surp Uba1 Ubash3b Ubc Ube2a Ube2d1
Ube2j1 Ube2k Ube3a Ube3c Ube4a Ubn2 Ubqln1 Ubr3 Ubr4 Ubr5 Ugcg Ugdh Uggt1 Uhrf2 Unk Urb2 Uri1 Uso1 Usp15 Usp28 Usp3 Usp32 Usp34 Usp4 Usp9x
Uspl1 Uxs1 Vegfa Virma Vma12 Vma21 Vps11 Vps13c Vps26a Vps29 Vps4b Vps54 Vrk3 Wac Wapl Washc4 Wdr26 Wdr37 Wdr45b Wdr6 Wdr82 Wdr90 Wdsub1 Xiap Xpo1
Xpo6 Xrn1 Yaf2 Yipf5 Yme1l1 Ypel2 Ypel4 Ywhab Ywhah Zbtb33 Zbtb37 Zbtb38 Zbtb4 Zbtb41 Zbtb43 Zbtb5 Zbtb7a Zbtb9 Zc3h14 Zcchc14 Zcchc24 Zdhhc16 Zdhhc20 Zfp106 Zfp143
Zfp148 Zfp280b Zfp280c Zfp292 Zfp367 Zfp384 Zfp445 Zfp46 Zfp507 Zfp526 Zfp62 Zfp644 Zfp763 Zfp770 Zfp800 Zfp871 Zfr Zhx3 Zmynd11 Znrf2 Znrf3 Zranb1 Zyg11b
